# ZNF513 (zinc finger protein 513)

Organism: Homo sapiens
Source: DoRothEA, low-confidence levels D and E
Confidence scale: A (highest, curated) to E (lowest, predicted from motifs or co-expression)

Confidence E, positive mode of regulation (789):
AAGAB, AAMP, ABCB8, ABHD11, ABHD17A, ABT1, ACADVL, ACTL10, ACTR1B, ADAM15, ADPRS, ADRM1, AKAP17A, AKAP8, AKR1A1, AKT1, ALDH6A1, ALG3, ALKBH2, ALYREF, AMPD2, ANAPC11, ANKRD13D, ANTKMT, AP1B1,
AP1M1, AP2S1, AP5Z1, APEH, APEX1, APEX2, APRT, ARAF, ARF5, ARFGAP1, ARFIP2, ARFRP1, ARHGDIA, ARHGEF1, ARLN, ARMC6, ARPC1B, ARPC4, ARPC5L, ARRDC1, ARSA, ASB6, ASCC2, ASL, ASPSCR1,
ATAD3A, ATAD3B, ATAT1, ATG2A, ATG4D, ATOX1, ATP13A1, ATP5MC1, ATP6V0D1, ATP6V1F, ATXN7L3, AURKAIP1, B3GALT6, B3GAT3, B4GALT2, B4GALT7, BAG6, BAK1, BAP1, BAX, BCL2L1, BCL2L12, BCL7B, BID, BIN3,
BLOC1S4, BMP1, BOP1, BRD9, BRMS1, BTBD8, BUD23, C11orf24, C11orf98, C19orf48P, C1orf159, CAMTA2, CAPN10, CAPN15, CAPNS1, CATSPERB, CC2D1B, CCAR2, CCDC12, CCDC137, CCDC142, CCDC157, CCDC57, CCNI, CD2BP2,
CD302, CDC37, CDK16, CENPB, CEP170B, CERT1, CFAP410, CFL1, CHD1L, CHFR, CHMP1A, CHMP6, CHPF, CHPF2, CIAO3, CIAPIN1, CIB1, CIMAP1B, CLASRP, CLCF1, CLK2, CLN6, CLPTM1L, CLTB, CLUH,
CNPY2, COASY, COL27A1, COMMD4, COMMD5, COPE, COPS2, COQ4, CORO1B, CORO7, COX6A1, CPSF4, CREB3, CRELD2, CSDE1, CSNK1D, CSNK1G2, CSNK2B, CTDNEP1, CTDP1, CTTN, CUEDC1, CYB561D2, CYC1, CYP27B1,
DAZAP1, DBNL, DCAF15, DCTPP1, DDA1, DDX39A, DDX39B, DDX41, DDX49, DDX51, DDX54, DDX56, DEAF1, DECR2, DESI1, DGAT1, DGKQ, DGUOK, DHDDS, DHX16, DHX30, DHX37, DNAJB12, DNAJC17, DNAJC5,
DNM2, DNMT1, DOHH, DOT1L, DPM2, DPP3, DRAP1, DUS1L, DUS3L, DYM, E2F4, E4F1, EBNA1BP2, EBP, EFHD2, EFTUD2, EIF2B4, EIF3E, EIF3L, EIF4B, EIF4E3, EIF5A, EIF6, ELOB, ELOF1,
ELOVL1, ELP5, EMC10, EMC8, EME2, EML3, ENO1, ENSA, ENTR1, EOLA2, EPN1, EPRS1, ERCC1, ERH, ERI3, ESRRA, ESS2, EVI5L, EXOC4, EXOC6B, EXOSC2, EXOSC4, FAAP100, FADS3, FAM174C,
FAM234A, FAM86C1P, FARSA, FASTK, FASTKD4, FBRS, FBRSL1, FBXL12, FBXL17, FBXL19, FBXL6, FBXW5, FBXW9, FDPS, FHIP2B, FIBP, FJX1, FKRP, FLAD1, FOXN3, FPGS, FRMD8, FTO, FTSJ1, FUOM,
FURIN, FXR1, G6PC3, GAK, GALE, GATAD2A, GBA2, GFUS, GIPC1, GLYCTK, GLYR1, GMIP, GMPPB, GNB2, GPAA1, GPAT4, GPATCH4, GRINA, GRK2, GRK6, GRWD1, GSS, GSTK1, GTPBP2, GTPBP3,
GUK1, HARS1, HBP1, HGH1, HGS, HIBADH, HIRA, HM13, HMBS, HMGXB3, HRAS, HSD17B11, HSPA14, HSPBP1, IARS2, IDH3G, IDUA, IFITM3, IFRD2, IKBKG, ILF2, ILF3, IMP4, IPO4, IRAK1,
ITPA, JAK1, JMJD4, JMJD8, JPT1, JTB, KATNB1, KCNAB3, KDSR, KIFC3, KLF16, KLHDC4, KMT2B, KXD1, LAMTOR1, LEMD2, LMBRD1, LMNA, LRFN4, LRRC41, LSM4, LSM7, LTBR, LYPLA2, LZTR1,
MANBAL, MAP3K11, MAP3K6, MAPK7, MAPKAPK2, MARS1, MBD3, MBD6, MCRS1, MED15, MED19, MED22, MED27, MFSD12, MGAT4B, MICALL2, MICOS13, MIER2, MIF, MIGA2, MIIP, MLF2, MLST8, MMP24OS, MOGS,
MPDU1, MPV17L2, MRPL12, MRPL14, MRPL20, MRPL28, MRPL4, MRPS12, MRPS21, MRPS7, MRRF, MRTO4, MSTO1, MTA1, MTA2, MTURN, MUC1, MVD, MVP, MYBBP1A, MYD88, MYDGF, MYL5, MYO1G, NAA38,
NAA60, NACC1, NADK, NAT14, NAT9, NAXE, NCBP2AS2, NCKAP1, NCLN, NDUFA11, NDUFS3, NDUFS6, NDUFS8, NEK7, NELFE, NF2, NFKBIB, NHP2, NIBAN2, NKIRAS1, NME1, NOC2L, NOC4L, NOL6, NOP56,
NOXA1, NPLOC4, NRSN2, NSMF, NT5C, NUBP2, NUDT22, NUP188, NUTF2, OPTN, ORAI2, OSBPL1A, OTUB1, OXLD1, P2RY11, PABPN1, PAIP2B, PAXX, PBX1, PCNX3, PCYOX1, PDAP1, PDCD6, PES1, PEX16,
PFAS, PFDN6, PFKL, PFN1, PGAP3, PGAP6, PGLS, PGP, PHF5A, PHKG2, PHYKPL, PI4K2A, PICK1, PIEZO1, PIK3CA, PISD, PITPNM1, PJA2, PLEKHJ1, PMPCA, PNKP, POLD1, POLDIP2, POLR1A, POLR1C,
POLR2H, POLR3H, POLRMT, POMGNT1, POP1, POR, PPAN, PPARD, PPIA, PPIL2, PPP1CA, PPP1R12C, PPP1R14B, PPP1R35, PPP1R37, PPP2R1A, PPP2R5A, PPP4C, PPP5C, PPP6R1, PPP6R2, PRADC1, PRCC, PRKRIP1, PRMT1,
PRPF19, PRR22, PRRC2A, PRXL2B, PSENEN, PSMA1, PSMB10, PSMB3, PSMB4, PSMC4, PSMD13, PSMD3, PSME2, PSMG3, PTBP1, PTCD1, PTGES2, PUF60, PUS1, PUSL1, PYCR3, PYM1, R3HDM4, RAB4A, RAB4B,
RAB5C, RABEP2, RABL6, RAD21, RANBP1, RANBP3, RANGAP1, RAPGEFL1, RBM15B, RBM3, RBM42, RBX1, RCC2, RDX, RELL2, REXO1, RHBDD2, RHBDD3, RHBDF2, RHOT1, RHOT2, RIC8A, RIN1, RING1, RMND5B,
RNASEK, RNF126, RNF181, RNF20, RNF25, RNH1, RNPS1, ROMO1, RPL27A, RPL28, RPL36A, RPS19, RPS2, RPS6KA4, RPS6KB2, RPS6KL1, RPUSD1, RRBP1, RRP1, RRP36, RRP9, RTEL1-TNFRSF6B, RTL8A, RUVBL2, S100A11,
S100A16, SAP30BP, SARAF, SARS2, SBNO2, SCAMP1, SCAMP2, SCAND1, SCAPER, SCYL1, SDF2L1, SDF4, SDHAF2, SEC13, SEC14L2, SEC16A, SEC61A1, SEC61B, SEC62, SELENOH, SELENOP, SERINC1, SERINC3, SF3B4, SF3B5,
SFXN5, SGCB, SGSH, SGTA, SH3BP1, SH3BP2, SH3GL1, SHC1, SHKBP1, SIRT1, SIRT6, SLAIN2, SLC17A9, SLC25A22, SLC25A28, SLC25A35, SLC25A39, SLC27A4, SLC2A6, SLC33A2, SLC35A2, SLC35A4, SLC35B1, SLC35B2, SLC35H1,
SLC38A12, SLC38A5, SLC39A1, SLC39A13, SLC39A3, SLC39A7, SLC40A1, SLC49A3, SLC50A1, SLC52A2, SLC66A1, SLC9A8, SMARCA4, SMARCB1, SMARCD1, SMG5, SMIM12, SMPD2, SMYD5, SNF8, SNRNP40, SNRPB, SNRPF, SNX3, SOCS1,
SPATA2L, SPG7, SPHK1, SPPL2B, SPSB2, SPTBN1, SRA1, SRC, SRM, SRPRA, SRRT, SRSF2, SRSF9, SSBP4, SSNA1, SSR4, SSU72, ST13, STAG2, STING1, STK25, STRN4, STX10, STX18, STX4,
SUCLG2, SYNGR2, SYVN1, TAB2, TAF10, TAF6L, TAGLN2, TATDN2, TAX1BP3, TBC1D10A, TBC1D10B, TBCB, TBL3, TCAF1, TCF25, TELO2, THAP7, THOC6, THOP1, THRB, TIMM13, TIMM50, TINF2, TLCD1, TLCD3A,
TMED9, TMEM115, TMEM134, TMEM150A, TMEM198, TMEM208, TMEM214, TMEM219, TMEM222, TMEM223, TMEM234, TMEM245, TMEM256-PLSCR3, TMEM259, TMEM54, TMEM59, TMEM62, TMSB10, TMX2, TNFAIP2, TNFRSF12A, TNIP2, TNK1, TNPO2, TOE1,
TOM1, TOMM34, TOMM40, TOR2A, TOR3A, TP53I3, TPGS1, TRABD, TRADD, TRAF4, TRAF7, TRAPPC14, TRIM11, TRIM62, TRIOBP, TRMT1, TRMT2A, TRMT61A, TRMU, TRPC4AP, TRPT1, TRUB2, TSEN54, TSSC4, TUFM,
TXLNA, TXNDC16, TXNDC17, TXNL4A, TYMP, U2AF2, UBALD1, UBALD2, UBE2J2, UCN2, ULK3, UNC5CL, UQCC4, URM1, USF1, VARS1, VASP, VPS16, VPS33B, VPS37B, VPS41, VPS4A, VPS9D1, WDR18, WDR24,
WDR45, WDR46, WDR5, WDR55, WDR74, WDR77, WHR1, WIZ, XPNPEP1, YDJC, YIF1A, YIPF2, YJU2, YJU2B, YKT6, YPEL2, YPEL5, ZBTB17, ZC3H3, ZFYVE27, ZGPAT, ZMYND19, ZNF106, ZNF277, ZNF335,
ZNF385A, ZNF408, ZNF444, ZNF580, ZNF584, ZNF598, ZNF628, ZNF629, ZNF653, ZNF787, ZNF865, ZNHIT1, ZNRD2, ZRANB1
